# autosomal recessive hyper-IgE syndrome 3 with recurrent infections

Organism: Xenopus tropicalis
Source: Alliance of Genome Resources disease annotations
Evidence codes: IEA electronic annotation

A hyper IgE syndrome that has material basis in homozygous mutation in the ZNF341 gene on chromosome 20q11.

Associated genes (1):
- znf341 (zinc finger protein 341): implicated via orthology, IEA based on ZNF341 (Hsa)

Identifier: DOID:0080595
Synonyms: HIES3; hyper IgE recurrent infection syndrome 3; hyper-IgE recurrent infection syndrome 3, autosomal recessive; ZNF341-RELATED CONDITION; ZNF341-RELATED DISORDERS
Parent terms: is a autosomal recessive disease; is a hyper IgE syndrome
